fasciculation of sensory neuron axon
Danio rerio, ZFIN single-gene phenotypes, by affected structure or process

The collection of sensory neuron axons into a bundle of rods, known as a fascicle.

Identifier: GO:0097155
Parent terms: is a axonal fasciculation
Aspect: biological process

Genes whose perturbation gives this phenotype (1):
- anos1a (anosmin 1a): (disrupted) jt0012Tg + MO2-anos1a ZDB-PUB-090526-33
